microRNA set: Mesenteric Artery Superior
Species: Mus musculus
Database: miEAA, miRWalk Organs mature

microRNAs (1):
mmu-miR-130a-3p
